GO term: tRNA (uracil(54)-C5)-methyltransferase activity, S-adenosyl methionine-dependent
Species: Xenopus tropicalis
Database: Gene Ontology annotations
Description: Catalysis of the reaction: S-adenosyl-L-methionine + uridine54 in tRNA = 5-methyluridine54 in tRNA + H+ + S-adenosyl-L-homocysteine.
Identifier: GO:0030697
Synonyms: S-adenosyl methionine-dependent tRNA (m5U54) methyltransferase activity; S-adenosylmethionine-dependent tRNA (m5U54) methyltransferase activity; tRNA (uracil(54)-C(5))-methyltransferase activity, S-adenosyl methionine-dependent
Parent terms: is a S-adenosylmethionine-dependent methyltransferase activity; is a tRNA (uridine) methyltransferase activity
Aspect: molecular function
Evidence codes: IEA electronic annotation

Genes annotated directly (2):
- trmt2a (tRNA methyltransferase 2 homolog A): enables, IEA
- trmt2b (tRNA methyltransferase 2 homolog B): enables, IEA
